Relations of Homo sapiens CFAP91 in MSigDB transcription factor motif sets, through Pathway Commons

CFAP91 has its expression controlled by FOXO3; FOXO4; RFX1.